lateral TG part of the periaqueductal gray
Mus musculus (genes given as human orthologs), Harmonizome dataset Allen Brain Atlas Adult Mouse Brain Tissue Gene Expression Profiles

Set type: tissue
Association: gene-tissue associations by differential expression of gene across tissues
Measurement: gene expression by in situ hybridization

High expression (212):
TTPA, DMBX1, ZNF726, SLCO4C1, PI15, DDX4, RNASE1, TRPM1, RAB34, MPL, ZBTB11, SARS2, QRFPR, PAQR5, AIRIM, GPR20, SPINK1, FFAR3, ADAM17, PSD4, DSG4, PPARA, ZNF175, TBC1D32, NEUROG1,
MED1, LRR1, SPIN4, MINPP1, RIBC1, UGT2A2, FAM89A, FAM227B, TCERG1, UPF3B, CLMB, GPT2, CYSLTR2, ADRA2B, PPIE, RUMY1, CTPS1, CFAP20DC, CAPRIN2, ACTRT3, PRSS41, TRAF4, PRSS21, TEX36, AJUBA,
TINF2, CDC7, IGBP1, BCL10, FCRL1, TMPRSS3, CD83, ANG, RNASE10, SRL, MYLK4, MAGEB5, NFKBIB, CLDN7, POFUT1, MAP7D3, FLT3LG, USP44, OR1J1, CLN6, DNAI2, CLEC6A, TMEM154, GMPPB, MRGBP,
SLX4IP, DNAAF2, PPP3R2, VAMP4, SNAPC2, PLB1, CXCL2, STAG3, IRF6, ANXA10, NAGLU, CIMIP5, BTN2A2, EPHX3, SP1, SLC67A1, NPAS1, MBNL1, MASTL, INSC, TRNT1, NMRK2, PIGL, CAVIN4, OLFM4,
PLSCR5, APOC4, RNASEH2B, BNC2, TAAR5, DNAI1, FYTTD1, TUBAL3, GLS2, ZNF189, SNX30, ERGIC2, UTS2R, PYGM, MBOAT1, EXD1, RBM41, SNX3, ABCC12, GABPB1, IL10, CXCL6, PTPN11, OR4K5, SCN3A,
HILPDA, IL33, TTN, PSMB9, TUFM, SCGB3A2, ZNF502, PBK, HNRNPA2B1, EPHA8, ASCC3, NEUROD4, ZNF566, EPHB1, ANGPTL3, TRAPPC12, LRRCC1, ARHGAP42, ARRDC5, JADE3, ZNF267, OPALIN, TAS2R10, TACC3, BLOC1S6,
ABCC8, SNAPC5, CSF3R, FBXO9, MAK16, MRM3, RTEL1, DDX31, INCA1, ADAMTS3, TST, KIF16B, PCDHB11, PIGO, THAP4, FAM13C, AFP, SRPK3, ARRB2, LTA4H, CETN1, RPTN, LEFTY2, WRN, MEX3C,
DOC2A, LAMA5, SNTB2, UNC5B, NKRF, CSTF2, NEURL2, UQCC6, TTC3, CUBN, FN3K, ANO4, ALDH1L1, SLC15A4, RAB33B, MROH6, GRIN2D, COL16A1, TRMT13, ZNF606, VWA5B2, SLC12A2, LYPD6B, SOX6, TIMM23,
CLDND2, NRIP2, MDH1, CFAP107, ST3GAL6, SV2A, MMP27, OR13C8, ACP7, CHORDC1, ATR, MICOS10

Low expression (220):
ADAM11, CCDC122, MAGT1, MIOX, CNTF, MYH3, LCLAT1, HTR3A, NEK5, FABP6, PROC, CDC42EP5, SSC4D, BCL7C, RSPO2, EGFL6, TLR6, MOB1B, ZBTB44, TRIB1, C19orf25, ZBTB22, TMEM52B, GLG1, WFDC9,
STK4, SARDH, DAZ2, P2RY10, ACVR1C, NSMCE1, KCTD21, TBCK, ZRANB3, CD28, AMPD1, RPA3, TMEM114, ZCCHC9, REM2, SIM1, FRG1, ASB11, MRPL57, CNTD1, TDRD3, LCMT2, CHLSN, FARS2, MTR,
ZDHHC18, PNRC2, LYPD8, ABHD5, PCDH8, TIAM2, RNF7, FNDC3B, CEP152, ERMAP, L3HYPDH, KCNS2, VCL, HYAL4, FOXI2, SLC3A2, STX2, UBE2T, KRT24, NEU2, HARS2, SERP1, RGS12, ALKBH1, IGFBP1,
MMS22L, SGPP1, NRXN1, ABHD2, RPL7L1, ARG1, ESR2, PRKAA2, SLC5A7, EIF4ENIF1, KDF1, CAV2, PLA2G10, KRT32, SYNGR4, HGFAC, AMACR, PSMD8, PPFIA2, DCBLD1, HHAT, SMAD3, TNS4, OTUB2, OAS2,
MS4A1, FGFBP3, GATA6, ACTBL2, DNASE2, CD86, TP73, PRND, MORN3, CTDSPL, LAT2, LARP1, GJA8, PRKAB1, CINP, SLC45A2, RBMX, SDCBP2, TSPAN31, ZSWIM3, BSPRY, FOXR1, RHOD, PRSS22, MTX1,
MS4A5, CST9L, TRPC6, SLC4A11, CISD3, PLAC1, MUC13, TBL1X, C1orf56, LTF, MAP4K1, IL17RA, HEATR6, PRELID2, BRPF3, SLC33A2, HOXD12, BUB1, ZNF672, CRIPTO, SLC6A19, MORC4, ANXA7, NUAK1, DPPA2,
METTL22, MID1, PHF21B, ANKLE1, EYA2, MCRS1, SDR16C5, BCL2L10, NLRP3, PBXIP1, IL18, ZNF800, LYSMD3, NLRP5, UCP2, SLC68A1, MMRN1, TXN, GEMIN4, TMEM9B, IRX4, CFAP70, ZNF474, CASQ1, PCDHGA3,
CRYGB, CFLAR, FBXW9, GINS3, APOF, LRRC58, RFTN2, UHRF2, EGLN2, FAIM, TAS2R39, ROR1, GTF3C4, TAP2, CARM1, IL21R, C8orf74, OTC, TTR, ACOT9, CDH26, MFRP, FDXACB1, ZNF148, JMJD4,
CLDN19, TTLL8, CHRM4, C1orf74, IFNB1, CLDN18, GDF9, SON, MYOZ1, CAMK1G, KNG1, HPSE, MTHFD1L, OTOL1, SMYD4, ADAM20, C9orf43, LLPH, PRSS23, CREB3L3
